Organism: Mus musculus
Source: Alliance of Genome Resources curated wild-type expression
Aspect: anatomical structure

Genes expressed here (55):
- Acta2 (actin alpha 2, smooth muscle, aorta): (TS22, immunohistochemistry) PMID:23619295
- Armh4 (armadillo-like helical domain containing 4): (TS21, RNA in situ) PMID:31655130
- Atp1b1 (ATPase, Na+/K+ transporting, beta 1 polypeptide): (TS23, RNA in situ) PMID:21267068
- Atp2a2: (TS22, RNA in situ) PMID:10381888
- Carmn (cardiac mesoderm enhancer-associated non-coding RNA): (TS19, knock-in reporter) PMID:34694145; (TS21, knock-in reporter) PMID:34694145
- Ccn2 (cellular communication network factor 2): (TS23, RNA in situ) PMID:21267068
- Ddc (dopa decarboxylase): (TS23, immunohistochemistry) PMID:34239874; (TS26, immunohistochemistry) PMID:34239874
- Echs1 (enoyl Coenzyme A hydratase, short chain, 1, mitochondrial): (TS19, immunohistochemistry) PMID:38235330
- Fabp4 (fatty acid binding protein 4, adipocyte): (TS23, RNA in situ) PMID:21267068
- Gata6 (GATA binding protein 6): (TS20, immunohistochemistry) PMID:14516673
- Gja4 (gap junction protein, alpha 4): (TS22, immunohistochemistry) PMID:10842360
- Gja5 (gap junction protein, alpha 5): (TS19, immunohistochemistry) PMID:9285645; (TS19, immunohistochemistry) PMID:38235330; 1 more
- Grk2 (G protein-coupled receptor kinase 2): (TS21, RNA in situ) PMID:11044616
- H19 (H19, imprinted maternally expressed transcript): (TS20, RNA in situ) PMID:31678627
- H2ax (H2A.X variant histone): (TS19, immunohistochemistry) PMID:35237793
- Hand1 (heart and neural crest derivatives expressed 1): (TS20, RNA in situ) PMID:10892744
- Hand2 (heart and neural crest derivatives expressed 2): (TS20, RNA in situ) PMID:10892744
- Hcn4 (hyperpolarization-activated, cyclic nucleotide-gated K+ 4): (TS19, immunohistochemistry) PMID:38235330
- Irx3 (Iroquois related homeobox 3): (TS21, RNA in situ) PMID:11520674
- Irx4 (Iroquois homeobox 4): (TS21, RNA in situ) PMID:11520674
- Lbh (limb-bud and heart): (TS20, RNA in situ) PMID:15958514
- Lyve1 (lymphatic vessel endothelial hyaluronan receptor 1): (TS24, immunohistochemistry) PMID:18816838
- Mb (myoglobin): (TS23, RNA in situ) PMID:21267068
- Mtus2 (microtubule associated tumor suppressor candidate 2): (TS23, RNA in situ) PMID:21267068
- Myh6: (TS24, RNA in situ) PMID:10679931
- Myh7: (TS22, immunohistochemistry) PMID:10679931
- Myl2 (myosin, light polypeptide 2, regulatory, cardiac, slow): (TS22, RNA in situ) PMID:10679931; (TS21, immunohistochemistry) PMID:11830573; 2 more
- Myl4 (myosin, light polypeptide 4): (TS24, RNA in situ) PMID:10679931
- Myl7 (myosin, light polypeptide 7, regulatory): (TS22, RNA in situ) PMID:10679931; (TS21, immunohistochemistry) PMID:17441204; 1 more
- Nat1 (N-acetyl transferase 1): (TS21, immunohistochemistry) PMID:9839355
- Nat2 (N-acetyltransferase 2 (arylamine N-acetyltransferase)): (TS21, immunohistochemistry) PMID:9839355
- Nkx2-5 (NK2 homeobox 5): (TS19, immunohistochemistry) PMID:22826212
- Nppa (natriuretic peptide type A): (TS19, immunohistochemistry) PMID:38235330; (TS25, RNA in situ) PMID:10926765
- Npr1 (natriuretic peptide receptor 1): (TS19, immunohistochemistry) PMID:38235330
- Ntn1 (netrin 1): (TS19, knock-in reporter) PMID:40578544; (TS22, RNA in situ) PMID:40578544; 6 more
- Pcgf1 (polycomb group ring finger 1): (TS21, RNA in situ) PMID:11287196
- Pdha1 (pyruvate dehydrogenase E1 alpha 1): (TS19, immunohistochemistry) PMID:38235330
- Pdha2 (pyruvate dehydrogenase E1 alpha 2): (TS19, immunohistochemistry) PMID:38235330
- Pitx2 (paired-like homeodomain transcription factor 2): (TS21, RNA in situ) PMID:15750185; (TS20, knock-in reporter) PMID:12397115
- Plxna2 (plexin A2): (TS20, RNA in situ) PMID:11688557
- Postn (periostin, osteoblast specific factor): (TS22, RNA in situ) PMID:11335131
- Prox1 (prospero homeobox 1): (TS25, knock-in reporter) PMID:31112709
- Scn1b (sodium channel, voltage-gated, type I, beta): (TS20, immunohistochemistry) PMID:15721864; (TS21, immunohistochemistry) PMID:15721864
- Slit2 (slit guidance ligand 2): (TS20, RNA in situ) PMID:20941780
- Spred2 (sprouty-related EVH1 domain containing 2): (TS19, knock-in reporter) PMID:20882678
- Srf (serum response factor): (TS19, RNA in situ) PMID:9218459
- Srsf10 (serine and arginine-rich splicing factor 10): (TS23, RNA in situ) PMID:21267068
- Tbx20 (T-box 20): (TS22, RNA in situ) PMID:10940636
- Tbx5 (T-box 5): (TS19, RNA in situ) PMID:19084512
- Tgfb1i1 (transforming growth factor beta 1 induced transcript 1): (TS22, RNA in situ) PMID:11437454
- Tnnt2 (troponin T2, cardiac): (TS21, immunohistochemistry) PMID:35237793; (TS22, immunohistochemistry) PMID:35237793; 1 more
- Vcam1 (vascular cell adhesion molecule 1): (TS19, immunohistochemistry) PMID:7539357
- Vcan (versican): (TS21, RNA in situ) PMID:9734475; (TS19, RNA in situ) PMID:9734475; 2 more
- Wscd1 (WSC domain containing 1): (TS23, RNA in situ) PMID:21267068
- Wt1 (WT1 transcription factor): (TS23, immunohistochemistry) PMID:27798236; (TS21, immunohistochemistry) PMID:27798236

Structure: right ventricle cardiac muscle
Identifier: EMAPA:17342
Parent terms: part of heart right ventricle; part of ventricle cardiac muscle
